# RNA methyltransferase activity

Organism: Schizosaccharomyces pombe
Source: Gene Ontology annotations
Aspect: molecular function
Evidence codes: IBA biological aspect of ancestor; IEA electronic annotation; ISM sequence model

Catalysis of the transfer of a methyl group from a donor to a nucleoside residue in an RNA molecule.

Genes annotated directly (3):
- bmc1 (Bin3 family regulator): enables, IBA
- SPOM_SPBC8D2.16C (uncharacterized protein): enables, ISM
- hen1 (S-adenosylmethionine-dependent methyltransferase): enables, IEA; IBA

Genes annotated directly: enables, IEA (7):
mrm1, nop2, rcm1, trm140, trm2, trm401, trm402

Further genes annotated to more specific terms (32):
bmt2, bmt5, bud23, cdh1, fib1, ime4, mra1, mrm2, mrm202, mtf1, mtl16, pcm1, pmt1, ppm2, rrp8, spb1, SPOM_SPBC4.02C, tgs1, trm1, trm10, trm11, trm12, trm13, trm141, trm44,
trm5, trm6, trm61, trm7, trm8, trm9, tyw3

Identifier: GO:0008173
Parent terms: is a methyltransferase activity; is a catalytic activity, acting on RNA
Child terms with annotated genes: mRNA methyltransferase activity (5); tRNA methyltransferase activity (20); rRNA methyltransferase activity (18); RNA 2'-O-methyltransferase activity (6); RNA cap trimethylguanosine synthase activity (1); snRNA methyltransferase activity (1); RNA 5'-gamma-phosphate methyltransferase activity (1)
